Organism: Mus musculus
Source: Alliance of Genome Resources disease annotations (part 1 of 2)
Evidence codes: IEA electronic annotation; TAS traceable author statement

Associated genes (525):
- Nf2: implicated via orthology, IEA based on NF2 (Hsa) | marker via orthology, IEA based on NF2 (Hsa)
- Cyp2c39: implicated via orthology, IEA based on CYP2C19 (Hsa)
- Tyms: implicated via orthology, IEA based on TYMS (Hsa)
- Vdr: implicated via orthology, IEA based on VDR (Hsa)
- Pdgfc: implicated via orthology, IEA based on PDGFC (Hsa)
- Foxa1: implicated via orthology, IEA based on FOXA1 (Hsa) | marker via orthology, IEA based on FOXA1 (Hsa)
- Gpx3: marker via orthology, IEA based on GPX3 (Hsa) | implicated via orthology, IEA based on GPX3 (Hsa)
- Tdpoz9: implicated via orthology, IEA based on SPOP (Hsa)
- Asl: marker via orthology, IEA based on ASL (Hsa)
- Socs1: marker via orthology, IEA based on Socs1 (Rno) | implicated via orthology, IEA based on SOCS1 (Hsa)
- Mir125a: marker via orthology, IEA based on MIR125A (Hsa)
- Afp (alpha fetoprotein): marker via orthology, IEA based on AFP (Hsa), Afp (Rno); IEA based on AFP (Hsa)
- Mthfd2: marker via orthology, IEA based on Mthfd2 (Rno)
- Ccnd2: implicated via orthology, IEA based on CCND2 (Hsa) | marker via orthology, IEA based on CCND2 (Hsa)
- Ca9: marker via orthology, IEA based on CA9 (Hsa)
- Cbx7: marker via orthology, IEA based on CBX7 (Hsa)
- Mir494: marker via orthology, IEA based on MIR494 (Hsa)
- Pik3r1: marker via orthology, IEA based on Pik3r1 (Rno)
- Cep164: implicated via orthology, IEA based on CEP164 (Hsa)
- Gstt1 (glutathione S-transferase, theta 1): implicated via orthology, IEA based on GSTT1 (Hsa)
- Ggt1: marker via orthology, IEA based on GGT1 (Hsa)
- Serpinf1: marker via orthology, IEA based on SERPINF1 (Hsa)
- Axin1: marker via orthology, IEA based on AXIN1 (Hsa) | implicated via orthology, IEA based on AXIN1 (Hsa)
- Ifna14: implicated via orthology, IEA based on IFNA1 (Hsa), IFNA2 (Hsa)
- Dicer1: implicated via orthology, IEA based on DICER1 (Hsa)
- Tlr9: marker via orthology, IEA based on TLR9 (Hsa)
- Srsf2: marker via orthology, IEA based on SRSF2 (Hsa) | implicated via orthology, IEA based on SRSF2 (Hsa)
- Tlr2: implicated via orthology, IEA based on TLR2 (Hsa)
- Mcm7: marker via orthology, IEA based on MCM7 (Hsa)
- Mir107: marker via orthology, IEA based on MIR107 (Hsa)
- Map4k4: implicated via orthology, IEA based on MAP4K4 (Hsa)
- Il12a (interleukin 12a): implicated via orthology, IEA based on IL12A (Hsa)
- Kmt2b: implicated via orthology, IEA based on KMT2B (Hsa)
- Ces1g: marker via orthology, IEA based on CES1 (Hsa)
- Ctsb: implicated via orthology, IEA based on Ctsb (Rno)
- Jak1: implicated via orthology, IEA based on JAK1 (Hsa)
- Flt3: implicated via orthology, IEA based on FLT3 (Hsa)
- Kir3dl1: implicated via orthology, IEA based on KIR3DS1 (Hsa)
- Lrp1b: implicated via orthology, IEA based on LRP1B (Hsa)
- Tfrc (transferrin receptor): marker via orthology, IEA based on Tfrc (Rno)
- Mir93: marker via orthology, IEA based on MIR93 (Hsa)
- Ces1h: marker via orthology, IEA based on CES1 (Hsa)
- Epcam: marker via orthology, IEA based on EPCAM (Hsa)
- Apoa4: marker via orthology, IEA based on APOA4 (Hsa)
- Runx1: marker via orthology, IEA based on RUNX1 (Hsa)
- Ddr2: marker via orthology, IEA based on DDR2 (Hsa)
- Il2 (interleukin 2): implicated via orthology, IEA based on IL2 (Hsa)
- Cad: marker via orthology, IEA based on Cad (Rno)
- Cdk1: marker via orthology, IEA based on CDK1 (Hsa)
- Mir106b: marker via orthology, IEA based on MIR106B (Hsa)
- Hmgcs2 (3-hydroxy-3-methylglutaryl-Coenzyme A synthase 2): marker via orthology, IEA based on HMGCS2 (Hsa)
- E2f1: implicated via orthology, IEA based on E2F1 (Hsa)
- Plau: implicated, TAS (Tg(Mup3-Plau)350-2Eps) PMID:25132496
- Hfe: implicated via orthology, IEA based on HFE (Hsa) | marker via orthology, IEA based on HFE (Hsa)
- Nras: implicated via orthology, IEA based on NRAS (Hsa)
- Nfe2l2: implicated via orthology, IEA based on NFE2L2 (Hsa)
- Ep300: marker via orthology, IEA based on Ep300 (Rno)
- Vegfc: marker via orthology, IEA based on VEGFC (Hsa)
- Mir34a: implicated via orthology, IEA based on MIR34A (Hsa)
- Tnfaip3: marker via orthology, IEA based on TNFAIP3 (Hsa)
- Mir145a: marker via orthology, IEA based on MIR145 (Hsa)
- Tert: implicated via orthology, IEA based on TERT (Hsa) | marker via orthology, IEA based on TERT (Hsa), Tert (Rno)
- Ifna9: implicated via orthology, IEA based on IFNA1 (Hsa), IFNA2 (Hsa)
- Cux1: marker via orthology, IEA based on CUX1 (Hsa)
- mt-Co1: implicated via orthology, IEA based on Mt-co1 (Rno)
- Smo: implicated via orthology, IEA based on SMO (Hsa)
- Ddr1: marker via orthology, IEA based on DDR1 (Hsa)
- Tdpoz6: implicated via orthology, IEA based on SPOP (Hsa)
- Foxp1 (forkhead box P1): marker via orthology, IEA based on Foxp1 (Rno)
- Mme: marker via orthology, IEA based on Mme (Rno)
- Ca12: marker via orthology, IEA based on CA12 (Hsa)
- Ces1c: marker via orthology, IEA based on CES1 (Hsa)
- Capn3: marker via orthology, IEA based on Capn3 (Rno)
- Cers2: implicated via orthology, IEA based on LAG1 (Sce)
- Aprt (adenine phosphoribosyl transferase): marker via orthology, IEA based on Aprt (Rno)
- Pik3r3: marker via orthology, IEA based on Pik3r3 (Rno)
- Bcl2l1: marker via orthology, IEA based on Bcl2l1 (Rno)
- Reg3a: marker via orthology, IEA based on REG3A (Hsa)
- Cadm1: marker via orthology, IEA based on Cadm1 (Rno)
- Ces1b: marker via orthology, IEA based on CES1 (Hsa)
- Mir155: implicated via orthology, IEA based on MIR155 (Hsa) | marker via orthology, IEA based on MIR155 (Hsa)
- Nrp1: marker via orthology, IEA based on NRP1 (Hsa)
- Tet1 (tet methylcytosine dioxygenase 1): marker via orthology, IEA based on TET1 (Hsa)
- Tdpoz5: implicated via orthology, IEA based on SPOP (Hsa)
- Pml: marker via orthology, IEA based on PML (Hsa)
- Cebpb (CCAAT/enhancer binding protein beta): marker via orthology, IEA based on CEBPB (Hsa)
- Gstm1: implicated via orthology, IEA based on GSTM1 (Hsa)
- Spopfm3: implicated via orthology, IEA based on SPOP (Hsa)
- Bhmt: marker via orthology, IEA based on BHMT (Hsa)
- Il6: implicated via orthology, IEA based on IL6 (Hsa) | marker via orthology, IEA based on Il6 (Rno)
- Ptgs2: implicated via orthology, IEA based on PTGS2 (Hsa) | marker via orthology, IEA based on PTGS2 (Hsa); IEA based on PTGS2 (Hsa), Ptgs2 (Rno)
- Atp5pb: marker via orthology, IEA based on ATP5PB (Hsa)
- Foxo1: marker via orthology, IEA based on FOXO1 (Hsa)
- Ces1d: marker via orthology, IEA based on CES1 (Hsa)
- Apoc2l: marker via orthology, IEA based on APOC2 (Hsa)
- Vegfa: implicated via orthology, IEA based on VEGFA (Hsa) | marker via orthology, IEA based on VEGFA (Hsa), Vegfa (Rno); IEA based on VEGFA (Hsa)
- Abcb4: implicated, TAS (Abcb4<tm1Bor>) PMID:7977654
- Trp73: marker via orthology, IEA based on TP73 (Hsa)
- Smad4 (SMAD family member 4): marker via orthology, IEA based on SMAD4 (Hsa); IEA based on SMAD4 (Hsa), Smad4 (Rno)
- Ppat: marker via orthology, IEA based on Ppat (Rno)
- G6pdx: marker via orthology, IEA based on G6PD (Hsa); IEA based on G6pd (Rno)
- Alb: marker via orthology, IEA based on ALB (Hsa) | implicated via orthology, IEA based on ALB (Hsa)
- Gstm6 (glutathione S-transferase, mu 6): implicated via orthology, IEA based on GSTM1 (Hsa)
- Tdpoz1: implicated via orthology, IEA based on SPOP (Hsa)
- Gstp1: marker via orthology, IEA based on GSTP1 (Hsa)
- Mtor: marker via orthology, IEA based on MTOR (Hsa)
- Mpo: implicated via orthology, IEA based on MPO (Hsa)
- Nuf2: marker via orthology, IEA based on NUF2 (Hsa)
- Mir146: implicated via orthology, IEA based on MIR146A (Hsa)
- Ccl5: implicated via orthology, IEA based on CCL5 (Hsa)
- Adipoq: implicated via orthology, IEA based on ADIPOQ (Hsa)
- Chd5: marker via orthology, IEA based on CHD5 (Hsa)
- Cyp2e1: implicated via orthology, IEA based on CYP2E1 (Hsa)
- Smarca4: implicated via orthology, IEA based on SMARCA4 (Hsa)
- Nr1h4: implicated, TAS (Nr1h4<tm1Gonz>) PMID:20850540; TAS (Nr1h4<tm1Gonz>) PMID:17183066; TAS (Nr1h4<tm1Gonz>) PMID:17283114 | marker via orthology, IEA based on NR1H4 (Hsa)
- Il18: marker via orthology, IEA based on IL18 (Hsa) | implicated via orthology, IEA based on IL18 (Hsa)
- Efemp1: marker via orthology, IEA based on EFEMP1 (Hsa)
- Mir340: marker via orthology, IEA based on MIR340 (Hsa)
- Tlr4: implicated via orthology, IEA based on TLR4 (Hsa) | marker via orthology, IEA based on TLR4 (Hsa)
- Timd2: marker via orthology, IEA based on HAVCR1 (Hsa)
- Cab39: implicated via orthology, IEA based on CAB39 (Hsa) | marker via orthology, IEA based on CAB39 (Hsa)
- Csk: marker via orthology, IEA based on CSK (Hsa), Csk (Rno)
- Htra1: marker via orthology, IEA based on HTRA1 (Hsa)
- Plcg1 (phospholipase C, gamma 1): implicated via orthology, IEA based on PLCG1 (Hsa)
- Spopfm2: implicated via orthology, IEA based on SPOP (Hsa)
- Prdm1 (PR domain containing 1, with ZNF domain): marker via orthology, IEA based on PRDM1 (Hsa)
- Mir152: marker via orthology, IEA based on MIR152 (Hsa)
- Mir25 (microRNA 25): marker via orthology, IEA based on MIR25 (Hsa)
- Mir223: marker via orthology, IEA based on MIR223 (Hsa)
- Ifna13: implicated via orthology, IEA based on IFNA1 (Hsa), IFNA2 (Hsa)
- Becn1: implicated via orthology, IEA based on becn1 (Dre)
- Camk2n1: marker via orthology, IEA based on CAMK2N1 (Hsa)
- Kir3dl2: implicated via orthology, IEA based on KIR3DS1 (Hsa)
- Vav1 (vav guanine nucleotide exchange factor 1): marker via orthology, IEA based on Vav1 (Rno)
- H2-Ab1: implicated via orthology, IEA based on HLA-DQB1 (Hsa)
- Hdac2: marker via orthology, IEA based on HDAC2 (Hsa)
- Clptm1l: implicated via orthology, IEA based on CLPTM1L (Hsa)
- Atg101: marker via orthology, IEA based on ATG101 (Hsa)
- Mir127: marker via orthology, IEA based on MIR127 (Hsa)
- Kat2b (K(lysine) acetyltransferase 2B): marker via orthology, IEA based on KAT2B (Hsa)
- Fgfr2: implicated via orthology, IEA based on FGFR2 (Hsa)
- Becn2: implicated via orthology, IEA based on becn1 (Dre)
- Jag1: marker via orthology, IEA based on JAG1 (Hsa)
- Hnrnph1: marker via orthology, IEA based on HNRNPH1 (Hsa)
- Ifnl3: implicated via orthology, IEA based on IFNL1 (Hsa)
- Il10: implicated via orthology, IEA based on IL10 (Hsa), Il10 (Rno)
- Cdk12: marker via orthology, IEA based on CDK12 (Hsa)
- Cyp2c29 (cytochrome P450, family 2, subfamily c, polypeptide 29): implicated via orthology, IEA based on CYP2C19 (Hsa)
- Mcm9: implicated, TAS (Mcm9<Gt(AW0655)Wtsi>) PMID:21987787; TAS (Mcm9<Gt(XG743)Byg>) PMID:21987787; TAS PMID:21987787
- Ifna7: implicated via orthology, IEA based on IFNA1 (Hsa), IFNA2 (Hsa)
- Wnt2 (WNT family member 2): implicated via orthology, IEA based on WNT2 (Hsa)
- Axin2 (axin 2): marker via orthology, IEA based on AXIN2 (Hsa)
- Kdm1a: marker via orthology, IEA based on KDM1A (Hsa)
- Ppara (peroxisome proliferator activated receptor alpha): implicated via orthology, IEA based on PPARA (Hsa), Ppara (Rno)
- Pinx1: implicated via orthology, IEA based on PINX1 (Hsa)
- Cdkn1c: marker via orthology, IEA based on CDKN1C (Hsa)
- Cyp26b1: marker via orthology, IEA based on CYP26B1 (Hsa)
- Arg1: implicated via orthology, IEA based on ARG1 (Hsa) | marker via orthology, IEA based on ARG1 (Hsa)
- Krt18: implicated, TAS (Krt18<tm1Tmm>) PMID:27689336
- Epo: marker via orthology, IEA based on EPO (Hsa)
- Ppp1r9a: marker via orthology, IEA based on Ppp1r9a (Rno)
- Ak3: marker via orthology, IEA based on AK3 (Hsa)
- Gc: marker via orthology, IEA based on Gc (Rno) | implicated via orthology, IEA based on GC (Hsa)
- Nlrc5: marker via orthology, IEA based on NLRC5 (Hsa)
- Zfhx3: implicated via orthology, IEA based on ZFHX3 (Hsa) | marker via orthology, IEA based on ZFHX3 (Hsa)
- Cbx4: implicated via orthology, IEA based on CBX4 (Hsa) | marker via orthology, IEA based on CBX4 (Hsa)
- Havcr2: implicated via orthology, IEA based on HAVCR2 (Hsa)
- Map2k2 (mitogen-activated protein kinase kinase 2): marker via orthology, IEA based on MAP2K2 (Hsa); IEA based on Map2k2 (Rno)
- Xrcc1 (X-ray repair complementing 1): implicated via orthology, IEA based on XRCC1 (Hsa)
- Igf2: implicated via orthology, IEA based on IGF2 (Hsa) | marker via orthology, IEA based on Igf2 (Rno)
- Cxcr4: marker via orthology, IEA based on CXCR4 (Hsa)
- Kdr: marker via orthology, IEA based on KDR (Hsa) | implicated via orthology, IEA based on KDR (Hsa)
- Tlr3: marker via orthology, IEA based on TLR3 (Hsa)
- Lpar1 (lysophosphatidic acid receptor 1): implicated via orthology, IEA based on Lpar1 (Rno)
- Hdac4: marker via orthology, IEA based on HDAC4 (Hsa)
- Kdm6a: implicated via orthology, IEA based on KDM6A (Hsa)
- Ppp1r9b: marker via orthology, IEA based on PPP1R9B (Hsa)
- Smarcb1: marker via orthology, IEA based on SMARCB1 (Hsa)
- Dab2ip (disabled 2 interacting protein): marker via orthology, IEA based on DAB2IP (Hsa)
- Ikzf1: marker via orthology, IEA based on IKZF1 (Hsa)
- Hnrnpa1: marker via orthology, IEA based on HNRNPA1 (Hsa)
- Il18r1: marker via orthology, IEA based on IL18R1 (Hsa)
- Calr: implicated via orthology, IEA based on CALR (Hsa) | marker via orthology, IEA based on CALR (Hsa)
- Aldh2: marker via orthology, IEA based on ALDH2 (Hsa) | implicated via orthology, IEA based on ALDH2 (Hsa)
- Apoc4: marker via orthology, IEA based on APOC4 (Hsa)
- Cyp2c50: implicated via orthology, IEA based on CYP2C19 (Hsa)
- Stat4: implicated via orthology, IEA based on STAT4 (Hsa)
- Mir221: implicated via orthology, IEA based on MIR221 (Hsa) | marker via orthology, IEA based on MIR221 (Hsa)
- Gstp3: marker via orthology, IEA based on GSTP1 (Hsa)
- Pot1a: implicated via orthology, IEA based on POT1 (Hsa)
- Pparg: marker via orthology, IEA based on PPARG (Hsa)
- Mir432: marker via orthology, IEA based on MIR432 (Hsa)
- Tet2: implicated via orthology, IEA based on TET2 (Hsa) | marker via orthology, IEA based on TET2 (Hsa)
- Tgfa: marker via orthology, IEA based on Tgfa (Rno)
- Fbxo11: marker via orthology, IEA based on FBXO11 (Hsa)
- Gstm2: implicated via orthology, IEA based on GSTM1 (Hsa)
- Sav1 (salvador family WW domain containing 1): implicated, TAS (Sav1<tm2.1Dlim>) PMID:26131558
- Pten: implicated, TAS (Pten<tm2Mak>) PMID:15199412; TAS (Pten<tm1Hwu>) PMID:20837017; TAS (Pten<tm2Mak>) PMID:17567478 | marker via orthology, IEA based on PTEN (Hsa), Pten (Rno); IEA based on PTEN (Hsa)
- Ier2: marker via orthology, IEA based on IER2 (Hsa)
- Tgfbr2: marker via orthology, IEA based on Tgfbr2 (Rno)
- Fhit: implicated via orthology, IEA based on Fhit (Rno)
- Ifna16: implicated via orthology, IEA based on IFNA1 (Hsa), IFNA2 (Hsa)
- Uaca: implicated, TAS (Uaca<tm1Kiy>) PMID:19637241
- Chd4: marker via orthology, IEA based on CHD4 (Hsa)
- Mir23a: marker via orthology, IEA based on MIR23A (Hsa)
- Apc: implicated, TAS (Apc<tm2.1Cip>) PMID:15563600 | implicated via orthology, IEA based on APC (Hsa)
- Stim1: marker via orthology, IEA based on STIM1 (Hsa)
- Ptk2: implicated via orthology, IEA based on Ptk2 (Rno)
- Ccl12: marker via orthology, IEA based on CCL2 (Hsa)
- Pnpla3: implicated via orthology, IEA based on PNPLA3 (Hsa)
- Ywhaz: marker via orthology, IEA based on YWHAZ (Hsa)
- Akt2: marker via orthology, IEA based on Akt2 (Rno)
- Egfr (epidermal growth factor receptor): marker via orthology, IEA based on EGFR (Hsa)
- Eng: marker via orthology, IEA based on Eng (Rno)
- Dnmt3b: marker via orthology, IEA based on DNMT3B (Hsa)
- Cdkn1a: implicated, TAS (Cdkn1a<tm2(HBx)Xya>) PMID:14767984
- Sod2: implicated via orthology, IEA based on SOD2 (Hsa) | marker via orthology, IEA based on SOD2 (Hsa)
- Klf4: implicated via orthology, IEA based on KLF4 (Hsa) | marker via orthology, IEA based on KLF4 (Hsa)
- Fth1: marker via orthology, IEA based on Fth1 (Rno)
- Cat: implicated via orthology, IEA based on CAT (Hsa)
- Myc: implicated, TAS (Tg(Pklr-Myc)73Ak) PMID:1620553; TAS (Tg(Pklr-Myc)73Ak) PMID:22251704; TAS (Tg(HBVX*,-Myc)#Skp) PMID:22889122; 1 more | implicated via orthology, IEA based on MYC (Hsa), Myc (Rno) | marker via orthology, IEA based on Myc (Rno); IEA based on MYC (Hsa)
- Acer3 (alkaline ceramidase 3): marker via orthology, IEA based on ACER3 (Hsa)
- Soat2 (sterol O-acyltransferase 2): implicated via orthology, IEA based on SOAT2 (Hsa)
- Cdkn3: implicated via orthology, IEA based on CDKN3 (Hsa) | marker via orthology, IEA based on CDKN3 (Hsa)
- Six1: marker via orthology, IEA based on SIX1 (Hsa)
- Ifnab: implicated via orthology, IEA based on IFNA1 (Hsa), IFNA2 (Hsa)
- Cdca8: marker via orthology, IEA based on CDCA8 (Hsa)
- Pik3cb: marker via orthology, IEA based on Pik3cb (Rno)
- H2-Aa: implicated via orthology, IEA based on HLA-DQA1 (Hsa)
- Dynlrb2: marker via orthology, IEA based on DYNLRB2 (Hsa)
- Ryr3: implicated via orthology, IEA based on RYR3 (Hsa)
- Cadm2: marker via orthology, IEA based on CADM2 (Hsa)
- Ifnl2: implicated via orthology, IEA based on IFNL1 (Hsa)
- Bax: marker via orthology, IEA based on Bax (Rno)
- Ctsl: implicated via orthology, IEA based on Ctsl (Rno)
- Iqgap2: implicated, TAS (Iqgap2<tm1Vs>) PMID:23951254
- Apoa2: marker via orthology, IEA based on APOA2 (Hsa)
- Kras (Kras proto-oncogene, GTPase): marker via orthology, IEA based on KRAS (Hsa) | implicated via orthology, IEA based on Kras (Rno)
- Hnf4a: marker via orthology, IEA based on HNF4A (Hsa), Hnf4a (Rno)
- Mir133b (microRNA 133b): marker via orthology, IEA based on MIR133B (Hsa)
- Cbx2: marker via orthology, IEA based on CBX2 (Hsa)
- Mthfr: implicated via orthology, IEA based on MTHFR (Hsa)
- Golm1: marker via orthology, IEA based on GOLM1 (Hsa)
- Ces1a: marker via orthology, IEA based on CES1 (Hsa)
- Map3k1: marker via orthology, IEA based on MAP3K1 (Hsa)
- Nfe2l1: implicated, TAS PMID:15738389
- Bhmt2: marker via orthology, IEA based on BHMT2 (Hsa)
- Anxa10: marker via orthology, IEA based on ANXA10 (Hsa)
- Azgp1: marker via orthology, IEA based on Azgp1 (Rno); IEA based on AZGP1 (Hsa)
- Casp8: implicated via orthology, IEA based on CASP8 (Hsa) | marker via orthology, IEA based on Casp8 (Rno)
- Igf1r: implicated via orthology, IEA based on IGF1R (Hsa)
- Arid2 (AT-rich interaction domain 2): marker via orthology, IEA based on ARID2 (Hsa) | implicated via orthology, IEA based on ARID2 (Hsa)
- Anxa2: marker via orthology, IEA based on ANXA2 (Hsa)
- Ces1f: marker via orthology, IEA based on CES1 (Hsa)
- Hnrnpd: marker via orthology, IEA based on HNRNPD (Hsa), Hnrnpd (Rno)
- Mir200b: marker via orthology, IEA based on MIR200B (Hsa)
- Ptch1: marker via orthology, IEA based on PTCH1 (Hsa)
- Tdpoz8: implicated via orthology, IEA based on SPOP (Hsa)
- Tdpoz2: implicated via orthology, IEA based on SPOP (Hsa)

Disease: hepatocellular carcinoma
A liver carcinoma that has material basis in undifferentiated hepatocytes and located in the liver.
Identifier: DOID:684
Synonyms: adult liver cancer; adult liver cancers; HCC; hepatocellular cancer; hepatocellular cancers; hepatocellular carcinomas
Parent terms: is a adenocarcinoma; is a liver carcinoma
Child terms with annotated genes: Ruijs-Aalfs syndrome (1); fibrolamellar carcinoma (4); hepatocellular clear cell carcinoma (5); aflatoxins-related hepatocellular carcinoma (2)
